GO term: monocarboxylic acid metabolic process
Species: Xenopus laevis
Database: Gene Ontology annotations
Description: The chemical reactions and pathways involving monocarboxylic acids, any organic acid containing one carboxyl (COOH) group or anion (COO-).
Identifier: GO:0032787
Synonyms: monocarboxylate metabolic process; monocarboxylic acid metabolism
Parent terms: is a carboxylic acid metabolic process
Child terms with annotated genes: pyruvate metabolic process (45); creatine metabolic process (4); fatty acid metabolic process (87); bile acid metabolic process (7); formate metabolic process (1); retinoic acid metabolic process (7); glyoxylate metabolic process (1); monocarboxylic acid catabolic process (31); monocarboxylic acid biosynthetic process (53)
Aspect: biological process
Evidence codes: IEA electronic annotation

Genes annotated directly: acts upstream of or within, IEA (6):
fasn.L, grhpr.2.L, grhpr.L, mcat.L, mcat.S, oxsm.S

Further genes annotated to more specific terms (148):
- hsd17b12.L (hydroxysteroid (17-beta) dehydrogenase 12 L homeolog)
- tpi1.L (triosephosphate isomerase 1 L homeolog)
- gpi.L (glucose-6-phosphate isomerase L homeolog)
- ech1.L (enoyl-CoA hydratase 1, peroxisomal L homeolog)
- eno1.S (enolase 1 S homeolog)
- elovl5.L (ELOVL fatty acid elongase 5 L homeolog)
- hacd1.S (3-hydroxyacyl-CoA dehydratase 1 S homeolog)
- osbpl3.S (oxysterol binding protein like 3 S homeolog)
- pdhb.L (pyruvate dehydrogenase E1 beta subunit L homeolog)
- decr2.L (2,4-dienoyl-CoA reductase 2 L homeolog)
- acsl1.L (acyl-CoA synthetase long chain family member 1 protein L homeolog)
- mgat4a.L (alpha-1,3-mannosyl-glycoprotein 4-beta-N-acetylglucosaminyltransferase A L homeolog)
- osbpl6.S (oxysterol binding protein like 6 S homeolog)
- elovl1.L (ELOVL fatty acid elongase 1 L homeolog)
- rbp1.S (retinol binding protein 1 S homeolog)
- hacl1.L (2-hydroxyacyl-CoA lyase 1 L homeolog)
- cpt1b.L (carnitine palmitoyltransferase 1B L homeolog)
- fads2.L (fatty acid desaturase 2 L homeolog)
- cyp7a1.L (cytochrome P450 family 7 subfamily A member 1 L homeolog)
- acot12.L (acyl-CoA thioesterase 12 L homeolog)
- gamt.L (guanidinoacetate N-methyltransferase L homeolog)
- prxl2b.L (peroxiredoxin like 2B L homeolog)
- cryl1.L (crystallin lambda 1 L homeolog)
- aldh1a3.S (aldehyde dehydrogenase 1 family member A3 S homeolog)
- acadm.S (acyl-CoA dehydrogenase medium chain S homeolog)
- hkdc1.S (hexokinase domain containing 1 S homeolog)
- ptgs1.S (prostaglandin-endoperoxide synthase 1 S homeolog)
- osbpl6.L (oxysterol binding protein like 6 L homeolog)
- fads1.S (fatty acid desaturase 1 S homeolog)
- hadha.L (hydroxyacyl-CoA dehydrogenase trifunctional multienzyme complex subunit alpha L homeolog)
- elovl2.S (ELOVL fatty acid elongase 2 S homeolog)
- acox1.L (acyl-CoA oxidase 1, palmitoyl L homeolog)
- hk3.S (hexokinase 3 S homeolog)
- gapdh.S (glyceraldehyde-3-phosphate dehydrogenase S homeolog)
- ehhadh.S (enoyl-CoA, hydratase/3-hydroxyacyl CoA dehydrogenase S homeolog)
- acox3.L (acyl-CoA oxidase 3, pristanoyl L homeolog)
- pfkp.L (phosphofructokinase, platelet L homeolog)
- aacs.S (acetoacetyl-CoA synthetase S homeolog)
- elovl4.S (ELOVL fatty acid elongase 4 S homeolog)
- olah.L (oleoyl-ACP hydrolase L homeolog)
- hadh.L (hydroxyacyl-CoA dehydrogenase L homeolog)
- pfkm.S (phosphofructokinase, muscle S homeolog)
- acad9.S (acyl-CoA dehydrogenase family member 9 S homeolog)
- abcd1.L (ATP binding cassette subfamily D member 1 L homeolog)
- elovl5.S (ELOVL fatty acid elongase 5 S homeolog)
- phyh.L (phytanoyl-CoA 2-hydroxylase L homeolog)
- pkm.L (pyruvate kinase M1/2 L homeolog)
- acox2.L (acyl-CoA oxidase 2, branched chain L homeolog)
- aldob.S (aldolase, fructose-bisphosphate B S homeolog)
- rbp1.L (retinol binding protein 1 L homeolog)
- pklr.S (pyruvate kinase L/R S homeolog)
- foxk2.L (forkhead box K2 L homeolog)
- hacd3.L (3-hydroxyacyl-CoA dehydratase 3 L homeolog)
- mthfd1l.L (methylenetetrahydrofolate dehydrogenase (NADP+ dependent) 1 like L homeolog)
- pccb.L (propionyl-CoA carboxylase subunit beta L homeolog)
- acat1.L (acetyl-CoA acetyltransferase 1 L homeolog)
- pkm.S (pyruvate kinase M1/2 S homeolog)
- cyp26a1.S (cytochrome P450 family 26 subfamily A member 1 S homeolog)
- acox1.S (acyl-CoA oxidase 1, palmitoyl S homeolog)
- pdhx.S (pyruvate dehydrogenase complex component X S homeolog)
- osbpl3.L (oxysterol binding protein like 3 L homeolog)
- naaal.L (Putative ortholog of asahl protein, 1 of 2 L homeolog)
- eno1.L (enolase 1 L homeolog)
- hadha.S (hydroxyacyl-CoA dehydrogenase trifunctional multienzyme complex subunit alpha S homeolog)
- eno4.L (enolase 4 L homeolog)
- hacd2.S (3-hydroxyacyl-CoA dehydratase 2 S homeolog)
- gamt.S (guanidinoacetate N-methyltransferase S homeolog)
- lias.S (lipoic acid synthetase S homeolog)
- pgam1.S (phosphoglycerate mutase 1 S homeolog)
- hsd17b12.S (hydroxysteroid (17-beta) dehydrogenase 12 S homeolog)
- acsl5.L (acyl-CoA synthetase long chain family member 5 L homeolog)
- fads2.S (fatty acid desaturase 2 S homeolog)
- pfkm.L (phosphofructokinase, muscle L homeolog)
- naaa.L (N-acylethanolamine acid amidase L homeolog)
- pgk1.L (phosphoglycerate kinase 1 L homeolog)
- ptges2.L (prostaglandin E synthase 2 L homeolog)
- ndufab1.S (NADH:ubiquinone oxidoreductase subunit AB1 S homeolog)
- cpt2.S (carnitine palmitoyltransferase 2 S homeolog)
- ptgs2.L (prostaglandin-endoperoxide synthase 2 L homeolog)
- hacd4.L (3-hydroxyacyl-CoA dehydratase 4 L homeolog)
- crata.L (carnitine O-acetyltransferase a L homeolog)
- hacd3.S (3-hydroxyacyl-CoA dehydratase 3 S homeolog)
- abcd2.S (ATP binding cassette subfamily D member 2 S homeolog)
- aldh1a2.L (aldehyde dehydrogenase 1 family member A2 L homeolog)
- bpgm.L (bisphosphoglycerate mutase L homeolog)
- asah1.L (N-acylsphingosine amidohydrolase (acid ceramidase) 1 L homeolog)
- hkdc1.L (hexokinase domain containing 1 L homeolog)
- elovl7.L (ELOVL fatty acid elongase 7 L homeolog)
- aldoa.L (aldolase, fructose-bisphosphate A L homeolog)
- acsl6.L (acyl-CoA synthetase long chain family member 6 L homeolog)
- echs1.L (enoyl-CoA hydratase, short chain, 1, mitochondrial L homeolog)
- pdha1.S (pyruvate dehydrogenase E1 alpha 1 subunit S homeolog)
- acsf3.S (acyl-CoA synthetase family member 3 S homeolog)
- acaca.S (acetyl-CoA carboxylase alpha S homeolog)
- gpi.S (glucose-6-phosphate isomerase S homeolog)
- phyh.S (phytanoyl-CoA 2-hydroxylase S homeolog)
- aldoa.S (aldolase, fructose-bisphosphate A S homeolog)
- aasdhppt.S (aminoadipate-semialdehyde dehydrogenase-phosphopantetheinyl transferase S homeolog)
- gck.L (glucokinase (hexokinase 4) L homeolog)
- elovl2.L (ELOVL fatty acid elongase 2 L homeolog)
- acadvl.L (acyl-CoA dehydrogenase very long chain L homeolog)
- hk3.L (hexokinase 3 L homeolog)
- eno3.L (enolase 3 (beta, muscle) L homeolog)
- aacs.L (acetoacetyl-CoA synthetase L homeolog)
- ilvbl (ilvB (bacterial acetolactate synthase)-like)
- pgk1.S (phosphoglycerate kinase 1 S homeolog)
- cryl1.S (crystallin lambda 1 S homeolog)
- dlat.L (dihydrolipoamide S-acetyltransferase L homeolog)
- cpt1al.L (carnitine palmitoyltransferase 1A (liver) like L homeolog)
- acat1.S (acetyl-CoA acetyltransferase 1 S homeolog)
- abcd1.S (ATP binding cassette subfamily D member 1 S homeolog)
- tpi1.S (triosephosphate isomerase 1 S homeolog)
- elovl1.S (ELOVL fatty acid elongase 1 S homeolog)
- hsd17b4.L (hydroxysteroid (17-beta) dehydrogenase 4 L homeolog)
- hacd1.L (3-hydroxyacyl-CoA dehydratase 1 L homeolog)
- ptgs2.S (prostaglandin-endoperoxide synthase 2S homeolog)
- aldoc.L (aldolase, fructose-bisphosphate C L homeolog)
- gatm.S (glycine amidinotransferase (L-arginine:glycine amidinotransferase) S homeolog)
- aldob.L (aldolase, fructose-bisphosphate B L homeolog)
- acadl.L (acyl-CoA dehydrogenase long chain L homeolog)
- acoxl.L (acyl-CoA oxidase like L homeolog)
- elovl7.S (ELOVL fatty acid elongase 7 S homeolog)
- gatm.L (glycine amidinotransferase (L-arginine:glycine amidinotransferase) L homeolog)
- fads1.L (fatty acid desaturase 1 L homeolog)
- pgam2.S (phosphoglycerate mutase 2 S homeolog)
- acadsb.L (acyl-CoA dehydrogenase short/branched chain L homeolog)
- cyp7a1.S (cytochrome P450 family 7 subfamily A member 1 S homeolog)
- mlycd.S (malonyl-CoA decarboxylase S homeolog)
- ptgr2.S (prostaglandin reductase 2 S homeolog)
- pdhx.L (pyruvate dehydrogenase complex component X L homeolog)
- pfkp.S (phosphofructokinase, platelet S homeolog)
- pgam1.L (phosphoglycerate mutase 1 L homeolog)
- acadm.L (acyl-CoA dehydrogenase medium chain L homeolog)
- abcd2.L (ATP binding cassette subfamily D member 2 L homeolog)
- gapdh.L (glyceraldehyde-3-phosphate dehydrogenase L homeolog)
- cyp26a1.L (cytochrome P450 family 26 subfamily A member 1 L homeolog)
- pdha1.L (pyruvate dehydrogenase E1 alpha 1 subunit L homeolog)
- hk1.L (hexokinase 1 L homeolog)
- aldh1a3.L (aldehyde dehydrogenase 1 family member A3 L homeolog)
- bpgm.S (bisphosphoglycerate mutase S homeolog)
- akr1d1.S (aldo-keto reductase family 1, member D1 S homeolog)
- pgam2.L (phosphoglycerate mutase 2 L homeolog)
- etfb.L (electron transfer flavoprotein subunit beta L homeolog)
- pccb.S (propionyl-CoA carboxylase subunit beta S homeolog)
- acsl1.S (acyl-CoA synthetase long chain family member 1 protein S homeolog)
- pdhb.S (pyruvate dehydrogenase E1 beta subunit S homeolog)
- cpt2.L (carnitine palmitoyltransferase 2 L homeolog)
- pklr.L (pyruvate kinase L/R L homeolog)
